ZNF426 (zinc finger protein 426)
Homo sapiens, ChEA3 tissue library, liver

Content: genes co-expressed with the factor in samples of this tissue

Co-expressed genes (300):
SENP5 ZNF100 KHDC1 ZNF551 ZNF70 CDKAL1 ZNF738 ZNF527 ZNF430 FBXL2 ZNF714 ZNF8 ZNF283 ZNF26 HACE1 CEP152 SMAD2 FZD3 RPGRIP1L ZNF724 ZNF543 SBNO1 GDAP2 ZNF285 ZNF268
ZNF850 ZNF772 ZNF431 PIAS2 RP11-111M22.2 ZSCAN23 AQR SCRG1 TRIM59 PAFAH1B2 G2E3 FANCD2 MMS22L FERRY3 ZNF506 FER ZDHHC15 PXYLP1 POFUT3 MBD5 RP11-631M21.7 CPSF2 DR1 RAD51C ICA1L
AFG2A KDM5A ZNF43 GSTCD ZBTB8B CEP83 SAG PCDH11X FOCAD DRAXIN ZFP82 TMEM236 CEP97 TBCK XKR6 PHIP ZNF829 REST SLC39A10 ZNF101 DCLRE1C ZNF382 LINC02210 ZNF492 GPATCH2L
GDF11 SNAPC3 RUFY2 SLC60A2 SMU1 RO60 ZNF460 ZNF286A RP11-382A20.3 TNRC6B ZNF347 DCAF16 EIF4E MRPL42 SLC26A4 LRRC57 AP004290.1 ZNF333 ZNF200 PCDHA9 RBFOX3 STAG2 ZNF284 DYNC2H1 SLC38A6
ZBTB8A RP11-503N18.5 POMK NOL9 PPP1R12A RLIM PLAG1 ZNF708 USP34 GNPTAB ARID2 NCBP1 VPS13B KRABD2 ZNF518B ZNF681 MEIOC PCDH9 ZZZ3 MTF2 ALMS1 FAM227A ATP6V0A2 ZNF730 PCNX4
PEAK1 USP37 NAA15 GPALPP1 PRDM5 RPS6KA5 CNR2 ZNF260 ZNF669 AVL9 TRDMT1 PIK3C3 RP11-176H8.1 MGA SANBR SUZ12P1 ERCC6L2 BIRC6 ZFP30 MATR3 ATAD2B TAFA2 CEP85L CCNDBP1 ZNF320
SSBP2 METTL9 RSRC1 MED28 CEP135 EIF4A1 SMARCA5 RAD51B DNM1P47 TOX4 RNASEH2B LRBA COA1 ZNF207 SPATA17 SLU7 PIGX RIF1 ZNF250 ATRX AP004289.2 TCEANC2 GRAMD4P3 MRE11 ZNF713
ZNF35 INTS6 METTL8 ATP7A ATM DDHD1 ZNF570 RALGAPA1P1 ZNF678 HNRNPA1P54 DDX52 ZDHHC2 TBC1D32 GPR63 ZNF737 WDR41 UBR1 STXBP5 SHPRH ABRAXAS1 ZNF85 GMEB1 PUS7L REV3L TEX10
CSPG4P12 AC002543.2 ZNF106 RP11-526A4.1 LLNLF-187D8.1 TNFRSF13C ZNF776 CLASP2 CENPL PARD6B LRRTM4 SMG1P5 ZNF280B BTBD7 SERAC1 ZNF451 SKIC3 PACRGL UBXN7 C2orf81 RP11-9J18.1 ZNF519 AGO3 PCDHB1 WDR36
LCOR ZBTB3 ZNF891 RANBP2 DELEC1 KLHL11 CDC42SE1 GAN PDZD7 GAPVD1 ACAP2 NPAT XRCC2 KIAA0586 USP33 ZNF793 ZNF264 ZNF184 TRIM13 GJC1 GK5 ZNF677 RBM22P2 WDR17 MPP4
ZNF66 RP11-1070B7.3 CFAP251 CBX5 DNAJC18 RNASEH1 CNOT2 GNAI3 OTUD3 TPTE2P2 RP11-210N13.1 TGS1 RP11-455G16.1 TRIP12 ZNF20 ZNF566 ZSCAN12 VTI1A DMC1 ZNF766 KAT7 NANOG ZNF549 VPS53 S100PBP
RIMS2 ARHGAP28 RAPGEF6 AP3B1 CD3G GDPGP1 SLC7A14 BCAS4 MCPH1 SRFBP1 GPATCH2 ZNF660 ZNF567 MTRFR KIN TMEM67 CACNA1A PPIL6 TIMM50 DNTTIP2 SPECC1 VPS13C RBBP5 MYO9A TSPYL3
